Organism: Mus musculus
Source: Alliance of Genome Resources disease annotations
Evidence codes: IEA electronic annotation

Associated genes (1):
- Disc1: implicated via orthology, IEA based on DISC1 (Hsa)

Disease: schizophrenia 9
A schizophrenia that has material basis in a mutation of the DISC1 gene on chromosome 1q42.2.
Identifier: DOID:0070085
Synonyms: schizophrenia 9 with or without an affective disorder; SCHIZOPHRENIA SUSCEPTIBILITY LOCUS, CHROMOSOME 1q42-RELATED; SCZD9
Parent terms: is a monogenic disease; is a schizophrenia
